Organism: Homo sapiens
Source: ChEA3 tissue library, brain
Content: genes co-expressed with the factor in samples of this tissue

Co-expressed genes (300):
AP000349.1, AP000349.2, PIGB, ZNF72BP, EIF4A2P4, EEF1A1P42, BIRC2, CTC-278L1.1, ACSL1, RP11-574E24.3, EIF4A2P3, CTD-2410N18.1, RP11-278L15.6, EEF1A1P36, TAF5, SAMD3, RP11-692N5.2, SMARCE1P6, SMURF2P1, RP11-114G11.3, LRRC28, RPSAP63, PSMC1P9, AGBL1, HNRNPA1P64,
EXOC3L4, ARMCX1, SMIM18, AC007238.1, UBTFL11, CTD-2267D19.4, AIMP1, ACTG1P4, SOX11, RP11-113A11.1, CC2D2B, RP5-1063M23.3, RP11-1018J11.1, RPSAP8, AC002985.3, RPS27AP1, HNRNPA1P12, RP1L1, ETNK1, CBX3P1, CTD-2206N4.4, ZNF728, RRP15, LRRC27, RP11-749H20.3,
RP11-677N16.1, RPS20P35, RP11-134G8.6, TTLL10, AC064850.4, LIN54, BIN2, CTC-359D24.3, IRGM, CHST7, LARP7, XYLB, RP11-435F17.1, KCP, RPSAP9, H3P16, MORF4L1P1, HSD17B7, PEDS1-UBE2V1, NFIA, TEX9, RP11-461G12.2, RPL7P6, PARP15, LRRC8E,
PAN3, PTBP2, EEF1A1P14, EEF1A1P10, AC017081.1, AC017081.3, RPSAP26, RPL21P3, TMEM33, MED13L, TMPRSS13, LRRC40, PSMC1P1, AC105339.1, MTND4P35, AC073333.1, BTF3L4, HNRNPH1, SEC22B, UPB1, HMGN2P17, RPS20P14, CTCFL, RSPH14, CHST5,
PRPF18, LDHAL6A, RFTN1P1, ZFAND6, RP11-467J12.4, CA5BP1, ANAPC15, PRPF3, STK31, ZCCHC7, TMEM120B, TBC1D27P, MRPL50, AC010886.2, ZC3H15, WDR93, PROM2, ING3, SPN, HSD17B7P2, RPS3AP5, EEF1A1P11, CCDC125, POU2F3, TSPAN19,
PFDN4, ZNF835, PGF, CASP2, RP11-744D14.1, FSAF1, EEF1B2P6, SET, SMC2, MARCKSL1P2, ZNF665, ZNF713, TIGD1, GSG1, TRA2A, CCDC69, RASGEF1B, RDH16, TOR1AIP2, WTAP, RP11-343H5.4, EEF1A1P6, CA5B, RNF125, QTMAN,
RXRB, LCLAT1, CAPS2, HERC2P8, CIBAR1P2, NANOG, HERC2P5, SLC9A4, LDHAL6CP, RPF1, DAPK2, PTGIR, LRRC19, IDO2, KIAA0040, RPL7P23, JSRP1, TBC1D32, EPS15L1, ACTG1P9, KBTBD12, PAPOLA, RP11-367G18.2, PGCKA1, ZNF286A,
STMN1, ACOT11, PTGES3, HTN1, ARHGAP15, XPNPEP1, C6orf62, TMEM45B, CD84, MPV17L, MYLK3, ZSCAN30, RP11-849F2.7, ARL17B, PAFAH1B2, RPS3AP47, SAMD5, RP11-288H12.3, ANKRD10, CDKAL1, HSP90AB3P, AP000936.1, RP1-76C18.1, SRGAP2, SPCS2P4,
ANKS4B, ZNF480, PGBD4, MAPK13, AC007906.1, RP11-123C21.2, ITGAX, TSSC2, RUNX1T1, RP11-10O17.1, GADL1, ZNF605, IRAK4, RP11-572P18.1, SRSF6, FLG2, OPHN1, DELEC1, NXNL2, CSNK1A1, PHIP, ZNF849P, GALR1, CFAP69, MORF4L1,
AKR1B15, ANKRD20A19P, SLC22A25, STAG3L3, USP46, HTN3, TMEM236, PRR3, AC110926.4, RP11-153M7.3, TECRL, HOXB13, ZC3H11D, FAM76A, EEF1A1P5, EIF4E, NUP50, THUMPD1, RP11-313J2.1, DUOX1, GCSAML, ZNF286B, ACSM2A, HLA-F, LSM12,
PCMTD1, ZNF519, AP002962.1, ORC4, ZNF501, DPYSL2, NBEA, L2HGDH, C10orf67, PPP1CB, SRSF3, POTEC, ZNF471, MLLT11, RPL7P32, ZNF112, ARX, LINC02898, LILRA5, EDRF1, EFCAB3, MMP11, TRAPPC3L, TRIM58, TNFRSF9,
LRRC37BP1, RPL3P9, NDUFB3, ALPK1, RP4-635E18.9, YWHAZ, DYNAP, CAPZA1, SLC5A1, TMEM67, PARP1P1, ASB4, ANKRD36BP2, MRPL42, CYSLTR1, KIAA1210, ADH4, FUT2, DAAM1, MYOM3, TPH2, SYCE2, ZNF66, AC008072.1, CD53

Transcription factor: ZNF429 (zinc finger protein 429)
